# Usher syndrome type 2

Organism: Danio rerio
Source: Alliance of Genome Resources disease annotations
Evidence codes: IEA electronic annotation; TAS traceable author statement

An Usher syndrome characterized by mild to severe congenital hearing impairment, normal vestibular function and later development of retinitis pigmentosa.

Associated genes (1):
- ush2a (Usher syndrome 2A (autosomal recessive, mild)): implicated, TAS (hzu6) PMID:30242501 | implicated via orthology, IEA based on USH2A (Hsa)

Further genes annotated to more specific terms (6):
- adgrv1 (adhesion G protein-coupled receptor V1)
- pdzd7b (PDZ domain containing 7b)
- whrna (whirlin a)
- pdzd7a (PDZ domain containing 7a)
- slc4a7 (solute carrier family 4 member 7)
- whrnb (whirlin b)

Identifier: DOID:0110827
Synonyms: USH2; Usher Syndrome, Type II
Parent terms: is a Usher syndrome
Child terms with annotated genes: Usher syndrome type 2A (3); Usher syndrome type 2C (4); Usher syndrome type 2D (2)
